Disease: autosomal recessive nonsyndromic deafness 15
Species: Drosophila melanogaster
Database: Alliance of Genome Resources disease annotations
Description: An autosomal recessive nonsyndromic deafness that has material basis in mutation in the GIPC3 gene on chromosome 19p13.
Identifier: DOID:0110470
Synonyms: autosomal recessive deafness 15; autosomal recessive deafness 72; autosomal recessive deafness 95; AUTOSOMAL RECESSIVE NONSYNDROMIC HEARING LOSS 15; DFMB15; DFNB15
Parent terms: is a autosomal recessive nonsyndromic deafness
Evidence codes: IEA electronic annotation

Associated genes (1):
- kermit (kermit): implicated via orthology, IEA based on GIPC3 (Hsa)
